Organism: Homo sapiens
Source: SynGO

Annotated genes (1):
- EPHA4 (EPH receptor A4): PMID 12496762 (intacttissue, confocal, knockout, overexpression, antagonist, antibody)

Synaptic term: synapse disassembly
GO term: GO:0098883
